Organism: Homo sapiens
Source: Enrichr library Reactome 2022
Set type: genes taking part in a curated pathway
Resource: https://reactome.org/download-data

Genes (18):
- AHCYL1 (adenosylhomocysteinase like 1)
- CALM1 (calmodulin 1)
- HRAS (HRas proto-oncogene, GTPase)
- ITPR1 (inositol 1,4,5-trisphosphate receptor type 1)
- ITPR2 (inositol 1,4,5-trisphosphate receptor type 2)
- ITPR3 (inositol 1,4,5-trisphosphate receptor type 3)
- KDR (kinase insert domain receptor)
- NRAS (NRAS proto-oncogene, GTPase)
- PDPK1 (3-phosphoinositide dependent protein kinase 1)
- PLCG1 (phospholipase C gamma 1)
- PRKCA (protein kinase C alpha)
- PRKCB (protein kinase C beta)
- PRKCD (protein kinase C delta)
- PRKCZ (protein kinase C zeta)
- SPHK1 (sphingosine kinase 1)
- SRC (SRC proto-oncogene, non-receptor tyrosine kinase)
- SYNGAP1 (synaptic Ras GTPase activating protein 1)
- VEGFA (vascular endothelial growth factor A)

Gene list: VEGFR2 Mediated Cell Proliferation R-HSA-5218921
